Organism: Homo sapiens
Source: miEAA, miRWalk GO mature

microRNAs (42):
hsa-miR-10a-5p, hsa-miR-335-5p, hsa-miR-375-3p, hsa-miR-18a-3p, hsa-miR-320a-3p, hsa-miR-221-3p, hsa-miR-16-5p, hsa-miR-760, hsa-miR-15a-3p, hsa-miR-1260b, hsa-let-7a-5p, hsa-miR-1229-3p, hsa-miR-192-5p, hsa-miR-183-5p, hsa-miR-628-3p, hsa-miR-421, hsa-miR-1226-3p, hsa-miR-21-5p, hsa-miR-142-3p, hsa-miR-26a-5p, hsa-miR-210-3p, hsa-miR-22-3p, hsa-miR-196a-5p, hsa-miR-214-3p, hsa-miR-125b-5p,
hsa-miR-124-3p, hsa-miR-940, hsa-miR-92a-3p, hsa-miR-155-5p, hsa-miR-103a-3p, hsa-let-7b-3p, hsa-miR-615-3p, hsa-miR-1301-3p, hsa-miR-93-5p, hsa-miR-193b-3p, hsa-miR-128-3p, hsa-miR-215-5p, hsa-miR-7-5p, hsa-miR-30b-5p, hsa-miR-98-5p, hsa-miR-222-3p, hsa-let-7b-5p

microRNA set: GO0035115 embryonic forelimb morphogenesis
